phenylpropanoid catabolic process
Escherichia coli K-12, Gene Ontology annotations

The chemical reactions and pathways resulting in the breakdown of aromatic derivatives of trans-cinnamic acid.

Identifier: GO:0046271
Synonyms: phenylpropanoid breakdown; phenylpropanoid catabolism; phenylpropanoid degradation
Parent terms: is a catabolic process; is a phenylpropanoid metabolic process
Aspect: biological process
Evidence codes: IMP mutant phenotype

Genes annotated directly (1):
- mhpB (3-carboxyethylcatechol 2,3-dioxygenase): acts upstream of or within, IMP PMID:3531186
